Disease: hypomyelinating leukodystrophy 5
Species: Danio rerio
Database: Alliance of Genome Resources disease annotations
Description: A hypomyelinating leukodystrophy characterized by autosomal recessive inheritance of congenital cataract, progressive neurologic impairment, and diffuse myelin deficiency that has material basis in homozygous mutation in the FAM126A gene on chromosome 7p15.
Identifier: DOID:0060793
Synonyms: HLD5; HYCC1-RELATED CONDITION; hypomyelination and congenital cataract; hypomyelination and congenital cataract: HCC; hypomyelination-congenital cataract syndrome
Parent terms: is a autosomal recessive disease; is a hypomyelinating leukodystrophy; is a cataract
Evidence codes: IEA electronic annotation

Associated genes (1):
- hycc1 (hyccin PI4KA lipid kinase complex subunit 1): implicated via orthology, IEA based on HYCC1 (Hsa), Hyccin (Dme)
